Organism: Homo sapiens
Source: miEAA, TransmiR Transcription factors precursor

microRNAs (5):
hsa-mir-4485, hsa-mir-6797, hsa-mir-7111, hsa-mir-6859-4, hsa-mir-4642

microRNA set: HMBOX1
